Organism: Homo sapiens
Source: ChIP-Atlas target genes
Method: ChIP-seq peaks within 1 kb of the transcription start site, averaged over public experiments; at most 1,000 genes are listed

Genes ranked by mean peak score (1000):
MTRNR2L2, PARP2, TLX2, TAL1, MTRNR2L8, PGK1, RGPD2, RGPD1, FOXI3, MTRNR2L9, DMBX1, SLC6A20, SFRP2, CBX2, TLX3, BAMBI, LHX6, MTRNR2L10, KLF14, SLC16A10, TRIM36, TMOD1, MAK, ALX1, USP17L17,
FAM47E-STBD1, FAM47E, ENTREP2, SOX7, WRAP73, UTP11, CDCA7, LOC389831, THBS4, CDIP1, ARHGAP5, MTRNR2L6, NHLH2, GAGE2C, GAGE2B, GAGE2A, EGLN3, VGLL2, C10orf88, RTRAF, ALDH1A2, MTRNR2L1, GNG2, MRPS30, MBIP,
GATM, TPTEP2-CSNK1E, TMX1, RIMOC1, GLB1L3, HECTD1, RPA2, HBB, H4C15, H4C14, ATL1, ZCCHC7, DTD2, CCL28, POLR2J3, ZNG1E, ZNG1C, MAP4K5, GPHRB, PDE4DIP, SNCB, EIF4E1B, DUX4, SPEF2, NDUFV2,
SEL1L, CDKL1, AIP, CLDN10, RNF130, OR2T33, H2BC18, ADRA1A, SLC30A3, HEATR5A, SCFD1, PSMA6, OLIG3, POTEB, ZSCAN30, ERG, NOTCH2NLA, ANKRD20A1, BRMS1L, SAV1, MTUS1, KRTAP4-6, IRF8, DHX40, SPATC1L,
STXBP5L, PRDM14, P4HA3, HOXA3, ZNG1F, POTEH, KCNJ15, GABRB3, IL17D, FOXD4L4, NEMF, ZBTB8B, HEMK2, ARL17B, ARL17A, TNFRSF11A, SBSPON, NPC2, ISCA2, CFAP91, VCPKMT, GFI1, SOWAHA, PMPCB, SOX5,
OCLN, SPRR2D, TC2N, ZNF780B, PPP2R5C, OR2A42, CACNB4, DHRS7, OSBPL1A, TTC6, PGBD2, FANK1, BCAT1, PPME1, C2CD3, PRKAR1A, ZNF451, POLR1F, FAM177A1, DMRTA2, TMEM260, SOS2, ZNF595, ICE2, NOTCH2NLC,
CHD1L, SPOP, LCE1E, HPSE2, CBR1, KRTAP3-3, ZNF397, PRMT2, KLHL20, COCH, AMACR, L2HGDH, DMAC2L, TDP2, ACOT13, ZNF596, MRE11, ANKRD49, MFAP3, FAM114A2, NUF2, ANK3, TRMT5, SLC38A6, LCE4A,
CFL2, ALG10B, NBPF1, IL20RA, RLIG1, BRIX1, POTEB3, NMD3, DROSHA, C5orf22, BMPR1B, INSM2, GATA2, GHITM, THOC3, HELB, PTPN20, NCAPG, GOLGA8O, TPGS2, NIN, INTS10, HMGCS1, COL21A1, OAZ3,
MRPL9, MIB1, XKR9, ST7, SNAPC1, PTPDC1, LACTB2, KDM4D, CWC15, CNTNAP3B, KIAA1586, G2E3, STON2, CDH12, OTUD7B, MRFAP1L1, RPL36AL, NME1-NME2, NME1, MGAT2, ZNF658, STRN3, SDHAF3, AP4S1, SERPINI1,
PDCD10, VEPH1, NEUROD2, LIFR, CEP192, H3C13, WDR36, SAYSD1, INO80C, H3-7, WDHD1, USP38, CDC50B, SOCS4, SSBP1, SPRR2F, KIFAP3, KIAA1958, FBXO10, CLVS1, HSDL2-AS1, AGPS, VEZF1, TSFM, ZCWPW1,
MEPCE, DMTF1, CRADD, UTP23, TOGARAM1, STAMBPL1, NUDT4, KLHL28, RAB5IF, PLSCR2, MYO1H, EID3, PGM2L1, EHD4, ATG14, ENOSF1, PNP, PLSCR1, NRN1, KRAS, CELF6, LZTFL1, LYPLAL1, ERO1B, CEP126,
PYGL, NR5A2, GALK2, CYP24A1, COPS2, ELAPOR2, ZNF25, NUDT4B, H2BC15, H2AC15, ZBTB38, NDUFA8, MYL12A, MORN5, TTC9, IFNAR1, GJA3, CSGALNACT1, RFC4, RALGAPA1, PRORP, PPP2R3C, HIF1A, GAGE12F, EIF2S1,
DISC1, ATP6V1D, ACVR1B, TARS1, TRIM59, SLC45A2, LHX1, GPHRA, GADL1, TIMM9, PSMG1, PEX2, KRTAP9-7, KIAA0586, H2BC21, H2AC21, H2AC20, ESM1, CHRM3, ARID5B, ZNF229, NOTCH2NLB, KLHDC2, CHD8, UTP20,
TPM3, FASTKD4, SVEP1, STX17, SND1, MRPL39, KLHDC1, TMEM106B, ROPN1L, ERBIN, COG2, TDRKH, PIAS1, FBXO4, FAN1, BLOC1S2, RNF6, KRTAP3-1, FXN, CUL5, TTC14, RBBP8, GRIP1, SLC30A1, MSTO1,
KRTAP9-9, KRTAP9-3, KRTAP4-11, KRTAP2-1, UNC13B, TOMM20L, LCMT2, CCNJL, ATP6V1C1, MAPDA, STUM, RPS29, GNAQ, DCAF8, ZC3H14, TRDMT1, BSDC1, SUPT16H, SPRR2E, SNX6, SLC39A6, SLC35G4, RICTOR, PDE4D, MMP7,
KBTBD7, GOLGA5, TMPRSS12, TIAM1, PAXBP1, EXOSC5, BCKDHA, AGPAT5, ZBTB46, TOMM20, RSL24D1, RPIA, TJP2, POLE2, PLOD2, PIGH, IQGAP3, EXO1, CIART, PIGM, FAM219A, DNAI1, SGK3, PRLR, BNIP1,
ADAMTS19, PDX1, GMNN, ALG10, PDE7A, GRHL2, DAB2, CR2, BATF, TBCA, TBC1D31, PSMB4, PLCE1, PCOLCE2, NUP210L, LRR1, LOC112268355, KIR3DS1, KIR3DL1, GALNT1, ZNF704, PELO, OGFOD1, NUDT21, MIA2,
ITGA1, BCL9, ATOH7, RMI1, HNRNPK, EIF4A2, ARHGAP28, TNC, SPATA17, RBM22, PIK3CA, NIM1K, MCM3, KRTAP3-2, HYDIN, GPATCH2, GMDS, ENPP5, SEH1L, RIPK2, RFK, PLK2, NECAB1, DPY19L1, CCT2,
CCN3, TRMO, STARD3NL, RAB3GAP2, MAP3K7CL, KRTAP9-4, ISL2, DPH6, SLF2, S100A10, PIGF, CRIPT, ATP13A3, SRPRB, PCNX2, LEMD3, KBTBD3, ITPRID2, GNPTAB, C18orf21, AASDHPPT, YARS2, TRIQK, SUCO, PPP1R36,
OS9, MNAT1, MMD, KIR3DL2, HOXA4, GNPNAT1, FBXL5, CMTR2, CLDN1, CEP295, CCDC186, ATP5PO, ZFP30, WBP1L, SMARCA5, SLC25A13, CTXND1, ZNF23, TMEM168, SRSF7, MED27, DUS4L-BCAP29, DUS4L, COG5, TOMM5,
SRP54, SLC25A21, NDUFAF2, H2AC19, H2AC18, ERCC8, DIRAS2, BORCS7, ASPH, RPS7, REXO2, PGM5, PEA15, NKX2-4, HTR7, GPR135, ERCC4, SCYL3, PI4KB, BIRC2, ADAR, RFC5, PRKAB2, PAQR9, DACT1,
CLINT1, CHORDC1, ANKRD12, ZBBX, TTC12, TESPA1, SPRR2B, SORD, RAB38, MARCHF11, MAL2, KRTAP2-2, KIFC1, GRAMD2B, GNAO1, FSIP1, CTHRC1, COMMD8, CLTC, CCDC152, CBLL1, C2CD4B, VPS45, LMBR1, GDA,
FAM24B, ACP6, ABLIM3, SPAG1, SCAPER, POMC, DNAAF2, BLOC1S6, UAP1, SCML1, PELI1, HNRNPA2B1, EPB41L1, DEUP1, CBX3, ZNF638, TMEM231, STEAP2, RHEX, PON2, PMF1-BGLAP, PMF1, NUFIP2, MTMR9, KDM1A,
HLTF, DHDDS, BACH1, USP8, URB1, SIKE1, SHQ1, PEX11B, PALM2AKAP2, MTR, LSM8, IFI27L1, DDX24, C1orf74, ZHX3, RNLS, POLE4, HSPA13, COX10, CALM2, SNCA, RUNX1, IER5, GTF2A2, GRAMD1B,
GHR, DNTTIP2, DGKI, DEPTOR, ADK, ZKSCAN8, TTC23L, TRA2B, SMC5, SLC3A2, SLC25A46, INPP4B, HECTD2, PABIR1, CLUL1, RIOK3, PSMD9, MAX, HPD, H2BC17, H2AC17, CELF2, KICS2, ZNF652, ZDBF2,
THAP10, S100A12, NOTCH2, MTMR7, MESD, MAP10, LRRC49, FGD4, DMXL2, DKK1, SART3, PSMD12, OBI1, NPL, KRTAP9-2, ISCU, EML4, CTSL, CCNA1, C9orf40, ZKSCAN4, YKT6, WDR35, TRPM3, SPATA16,
SMIM12, RHOBTB1, OTUD1, NKAPL, NHLRC1, NEDD1, MAEL, LOC100996750, KRTAP4-7, KRTAP1-1, ITIH5, ILDR2, HLA-DRB1, FRA10AC1, FKTN, EID1, CTAGE6, CTAGE1, CFAP70, C8orf48, BRINP3, ATP2A2, AGAP4, LYSET, SH3BGR,
SELENOS, POLR3B, OCIAD1, MOAP1, MEST, LCA5L, JTB, EBAG9, CPED1, CHURC1-FNTB, CHURC1, CFAP300, TERB2, STX6, PRKD3, PARP8, NADK2, CACYBP, ZNF227, SCARB1, PLCXD3, OXR1, MSI2, MAPK1IP1L, LRRIQ4,
FANCI, FABP5, EHBP1, DUSP14, DNAJC21, BOLA1, ATP6V1B2, PSMG2, NUDT2, KIF24, HLA-C, EFEMP1, DCUN1D5, CEP76, PGCKA1, WDPCP, UBE2G2, SNX13, SHISA3, S100A11, NPAS3, MDH1, MAPK8, DNM2, DNAH14,
WHAMM, SLC25A32, SENP1, SCHIP1, RMND1, RBM18, PHYHIPL, PFKM, MYO10, MRRF, MFN1, IPO9, GAGE7, GAGE6, GAGE5, GAGE4, GAGE12I, GAGE12B, DCAF13, CREBZF, CEP83, CATSPERE, DCPH1, ZCCHC4, USP17L13,
TTC32, IFT56, SS18, SLC25A27, LRRC23, FAM161B, FAM114A1, CYP39A1, CREB3L2, COQ6, CALM1, BBS10, ZNF883, TTLL5, TRUB1, PREPL, PLCH1, ERG28, CNTRL, CAMKMT, C5, ANTXR1, ZNF730, ZNF285, WDR11,
TSHR, SYK, RPS27, RALA, GOSR2, DNM3, ZNF224, STEAP1, MRPS11, MRPL46, MKLN1, KIF21A, KCNJ10, PPM1A, PCLO, NDUFB5, MRPL47, LCE5A, EXOC6, CHCHD2, CACNB2, WDR26, UQCC2, SSH2, SREK1IP1,
SPAG16, SH3RF2, SDR42E1, SC5D, RUNDC1, RAPGEF5, RAB3IP, PXDNL, PTGES3L-AARSD1, PTGES3L, PIBF1, PHF3, PHC2, NT5C3A, NREP, NET1, NBN, MTX3, MRPS33, KRTAP2-4, KMT2E, KCTD16, GDAP1, FRMPD1, FANCL,
EPB41L3, DLGAP5, DIS3, CYB5B, CWC27, CTAGE9, CALB1, C1orf53, ATP5F1E, ASCC3, ACTR5, ZNF622, ZNF587, WASHC4, TMEM178A, PAK1, NANP, KRTAP1-3, GLRX2, GAGE12G, GAGE12E, GAGE12D, GAGE12C, FBXO34, FAM185A,
ESR2, CABYR, ATP8A1, SNRPB, SLC36A4, NDFIP1, MGA, LOC100287896, HSPA5, FIGNL1, FBXO48, EXOSC2, APLF, ANKRD18B, ZFP2, ZFHX3, TEP1, RHBDD1, PWP1, PAIP1, MITF, CD83, CCDC39, ARG2, ARFGAP3,
ABT1, WDR43, VAMP4, TXNIP, TP53INP1, TMOD2, FYRD1, SNW1, RAB18, PTGER4, NUDT17, NIPBL, MRPS18A, MLH3, LYSMD2, LCE2B, LACC1, KDM3A, IP6K1, HTR1F, HNRNPH1, GRPEL2, GREM2, GGCT, FEM1B,
CCDC122, CAST, CFAP95, WDR25, WARS1, TRIM4, TIA1, STYX, RSPH9, RPP21, RARS1, NUP214, MAP3K13, IQSEC3, HEATR3, H2AC4, GJA5, CALU, ARHGAP11A-SCG5, ARHGAP11A, YY1AP1, TANC2, SESN3, SENP8, RAB29,
MYO9A, KIF18B, IL1RAP, GPATCH2L, FAM237B, DAP3, CRYBG1, COMMD2, CNTLN, CGRRF1, ZNF24, UVRAG, UBE2R2, TTC39C, TRIM35, SAMD12, PTK2B, PLAG1, PHACTR1, PCNX4, HYCC1, EXOSC3, CHCHD7, CGN, CENPBD1P,
CCL3L3, CCL3L1, CCL3, ATAD1, AFG3L2, TCTN3, TCP11L2, SFRP4, SEMA5B, MCL1, BLTP2, HMGN1, H2BC6, EID2, DNAH7, AHR, ACBD6, ZSCAN31, THUMPD2, TFB2M, SLC36A1, ROMO1, NFS1, NBPF12, FRMD6,
ETFRF1, E2F7, CRH, CNST, DNAI7, BTF3, APC, ZNF391, ZNF12, TMX2, SRSF2, SNTB1, RMDN1, RILPL1, MFSD11, MED19, CEP152, CCDC90B, BPNT2, ATXN10, ASXL3, ZFP1, ZFAND5, WDR75, USP17L5

Factor: RING1 (ring finger protein 1)
